# mucopolysaccharidosis IV

Organism: Homo sapiens
Source: Alliance of Genome Resources disease annotations
Evidence codes: IAGP association of genotype and phenotype; IEA electronic annotation; IEP expression pattern

A mucopolysaccharidosis characterized by a deficiency of the lysosomal enzymes galactose 6-sulfate sulfatase (Type A) or beta-galactosidase (Type B) needed to break down the keratan sulfate sugar chain.

Associated genes (3):
- CCL11 (C-C motif chemokine ligand 11): marker, IEP PMID:22176730
- GALNS (galactosamine (N-acetyl)-6-sulfatase): implicated via orthology, IEA based on Galns (Mmu)
- GLB1 (galactosidase beta 1): implicated, IAGP PMID:11511921; IAGP PMID:19091613

Identifier: DOID:12804
Synonyms: deficiency of chondroitinsulphatase; deficiency of N-acetylgalactosamine-6-sulphatase; eccentro osteochondrodysplasia; eccentroosteochondrodysplasia; Eccentroosteochondrodysplasias; eccentro-osteochondrodysplasias
Parent terms: is a mucopolysaccharidosis
Child terms with annotated genes: mucopolysaccharidosis IVA (1); mucopolysaccharidosis type IVB (1)
